Organism: Homo sapiens
Source: Harmonizome dataset DISEASES Text-mining Gene-Disease Association Evidence Scores
Set type: disease
Association: gene-disease associations from automated text-mining of biomedical literature
Measurement: association by text-mining

Genes (8):
- HSD17B6 (hydroxysteroid 17-beta dehydrogenase 6)
- INS (insulin)
- DCXR (dicarbonyl and L-xylulose reductase)
- ABCC8 (ATP binding cassette subfamily C member 8)
- KCNJ11 (potassium inwardly rectifying channel subfamily J member 11)
- GCK (glucokinase)
- G6PD (glucose-6-phosphate dehydrogenase)
- INSR (insulin receptor)

Gene set: factitious disorder
A disease of mental health where symptoms are deliberately produced, feigned or exaggerated in order to falsely demonstrate the presence of an illness. (Human Disease Ontology, DOID_1766)
